Organism: Caenorhabditis elegans
Source: Alliance of Genome Resources disease annotations
Evidence codes: IEA electronic annotation

Associated genes (1):
- amx-2 (monoamine oxidase): implicated via orthology, IEA based on MAOA (Hsa), Maoa (Mmu)

Disease: Brunner syndrome
An amino acid metabolic disorder characterized by recessive X-linked inheritance, impaired monoamine metabolism, impulsive aggressiveness and mild mental retardation that has material basis in mutation in the MAOA gene on chromosome Xp11.
Identifier: DOID:0060693
Synonyms: BRNRS; MAOA-RELATED CONDITION; monoamine oxidase A deficiency
Parent terms: is a X-linked recessive disease; is a intellectual disability; is a impulse control disorder; is a syndrome; is a amino acid metabolic disorder
